# KEGG_RIG_I_LIKE_RECEPTOR_SIGNALING_PATHWAY

Organism: Homo sapiens
Source: MSigDB 2026.2.Hs, KEGG legacy pathways

RIG-I-like receptor signaling pathway. Specific families of pattern recognition receptors are responsible for detecting viral pathogens and generating innate immune responses. Non-self RNA appearing in a cell as a result of intracellular viral replication is recognized by a family of cytosolic RNA helicases termed RIG-I-like receptors (RLRs). The RLR proteins include RIG-I, MDA5, and LGP2 and are expressed in both immune and nonimmune cells. Upon recognition of viral nucleic acids, RLRs recruit specific intracellular adaptor proteins to initiate signaling pathways that lead to the synthesis of type I interferon and other inflammatory cytokines, which are important for eliminating viruses.

Members (71):
ATG12 ATG5 AZI2 CASP10 CASP8 CHUK CXCL10 CXCL8 CYLD DDX3X DDX3Y DHX58 FADD IFIH1 IFNA1 IFNA10 IFNA13 IFNA14 IFNA16 IFNA17 IFNA2 IFNA21 IFNA4 IFNA5 IFNA6
IFNA7 IFNA8 IFNB1 IFNE IFNK IFNW1 IKBKB IKBKE IKBKG IL12A IL12B IRF3 IRF7 ISG15 MAP3K1 MAP3K7 MAPK10 MAPK11 MAPK12 MAPK13 MAPK14 MAPK8 MAPK9 MAVS NFKB1
NFKBIA NFKBIB NLRX1 OTUD5 PIN1 RELA RIGI RIPK1 RNF125 SIKE1 STING1 TANK TBK1 TBKBP1 TKFC TNF TRADD TRAF2 TRAF3 TRAF6 TRIM25

Exact source: hsa04622
